Pathway: carvedilol pharmacodynamics pathway
Species: Homo sapiens
Database: Rat Genome Database Pathway Ontology annotations
Description: The pathway of carvedilol-target interaction and of the biochemical or physiological responses to drug. The drug is non-selective blocker of adrenergic receptor beta belonging to the third generation of blockers. Genetic variations can cause differences in the response of the organism to the drug.
Identifier: PW:0002587
Parent terms: is a carvedilol drug pathway
Evidence codes: EXP inferred from experiment

Genes annotated directly: EXP from SMPDB (61):
ABCC8, ABCC9, ADRA1A, ADRB1, AGTR1, ALG10B, ATP1A1, ATP1A2, ATP1A3, ATP1A4, ATP1B1, ATP1B2, ATP1B3, ATP1B4, ATP2A2, CACNA1C, CACNA1G, CACNA1H, CACNA2D2, CACNB1, CALM1, CHRM2, DLG1, FXYD2, HCN4,
ITPR1, KCNA5, KCND3, KCNE1, KCNE2, KCNH2, KCNIP2, KCNJ11, KCNJ2, KCNJ3, KCNJ4, KCNJ5, KCNJ8, KCNK1, KCNQ1, MYLK, PLCB1, PLN, PRKACA, PRKAR1A, RYR2, SCN5A, SLC8A1, SNTA1, SNTB1,
SNTB2, TNNC1, TNNC2, TNNI1, TNNI2, TNNI3, TNNT1, TNNT2, TNNT3, TPM1, TPM2
